Organism: Homo sapiens
Source: miEAA, NPInter mature

microRNAs (5):
hsa-miR-10a-3p, hsa-miR-339-5p, hsa-miR-10b-3p, hsa-miR-204-3p, hsa-miR-211-3p

microRNA set: NONHSAG010574
